Organism: Homo sapiens
Source: ChIP-Atlas target genes
Method: ChIP-seq peaks within 1 kb of the transcription start site, averaged over public experiments; at most 1,000 genes are listed

Genes ranked by mean peak score (1000):
PSMD6, KMT2A, POLR2J3, MTRNR2L2, FAM227B, DTWD1, PFDN4, MTRNR2L8, EIF2D, STX16, DRAP1, C11orf68, BCAS4, USP32, HEATR6, ZNF217, RCOR3, RBBP5, DPY19L4, TFF1, AP4E1, B4GALT7, SMARCD2, ARFGEF2, DCLRE1B,
AP4B1, RNFT1, PRKAB2, CHD1L, NCOA3, BRWD1, LRRC37A3, DSTYK, NSFL1C, SRRM3, SLC39A13, GTF2H2C, SSBP1, ACSF3, APPBP2, GTF2H2, MRPS23, ATAD2, OPA1, INTS15, ZNF408, MYL12B, ARHGAP1, THEM4, TACO1,
CCDC59, SLC24A1, INTS14, UBE3B, WWOX, DCP1A, PEX3, ADAT2, BCAS3, NDUFS7, FAM133B, GTF2H2C_2, USP30, FRA10AC1, GBA1, SLC33A1, CRBN, ARHGEF1, CCDC71L, CPSF1, KAT6A, NOXA1, N4BP3, STX6, ZCCHC4,
TRIP4, TRIM37, RAD54L2, PREX1, HIPK1, INTS1, ZNF76, SPPL2A, NBN, MED23, POLR2J, ITGB3BP, EFCAB7, PPM1D, NDUFS3, KBTBD4, WDR11, MKRN2, DRG2, RBBP8NL, STX18, SF3A3, TEX14, RAD51C, COX16,
NCBP3, GTF2IRD2B, TMEM41A, PAXBP1, ALG10B, ZDHHC6, VTI1A, SUPT7L, SNRPE, SLC4A1AP, NOTCH2, SLC44A1, MRPL21, IGHMBP2, NUP107, HUS1, DNAJC11, ATXN7L1, TDRD7, COMMD2, ZNF341, KDSR, PRPF18, LSMEM1, BRIP1,
ATXN7L2, SEC13, GABPB2, JRK, LRP12, UTP3, SCAND1, AURKAIP1, RBM17, HMGB1, NUF2, MTF2, TBX2, RBL1, SMG8, POLR3B, ARK2N, MTBP, MRPL13, TSC1, NPAS4, GFI1B, ATXN7, ATR, ATP5MJ,
TUBD1, RPS6KB1, AARS2, SYT7, MRPL3, PUS7, AGK, TRIM33, IFT56, C8orf33, ZNF282, KMT2C, BCAP29, REXO4, KMT2D, NME1-NME2, NME1, MYO5A, CASC3, TBC1D19, FZD1, PARD6B, ATXN2, KANSL3, SRI,
NELFB, BRPF1, ZNF212, TRRAP, CYP51A1, USP8, RBM28, PIH1D2, NKAPD1, TMEM222, PSMF1, DMAP1, ATMIN, ALG10, ZNF783, TRIB1, CYP24A1, MCM7, AP4M1, NOTCH2NLC, C1orf53, MTERF1, TSEN15, COPS4, RRP15,
USPL1, MRPL44, DHRS13, DHX8, EBAG9, NOTCH2NLB, KDM3B, CDC73, HES1, SSBP2, SLX9, TPBGL, SCNM1, LYSMD1, ANKRD46, ALKBH3, YIPF2, TIMM29, DDX18, CLTC, ZER1, NOTCH2NLA, SNX19, NSA2, GFM2,
ZC3H6, BMS1, ATP5MC2, TMEM242, NDUFC2-KCTD14, NDUFC2, MDM4, RPS7, NRAS, BNIP1, TPR, ODR4, INTS12, GSTCD, SNX18, WDR36, ARPP19, MRPS31, KRR1, RINT1, GTF3C5, VPS37D, SEC22B, PLEKHM3, NOL11,
LEO1, TSPAN10, NPLOC4, VARS1, MRPL48, ANKRD40, HEXD, CLK3, INKA2, DDX20, KLHL12, RSAD1, TNPO3, NOM1, ACTR10, TRDMT1, SFSWAP, GTF2H4, DCAF10, CALM1, ARL8B, TSLIG3B, ASB6, AP5S1, EIF1AD,
BANF1, SIKE1, TMEM168, RBM48, PPP5D1P, PEX1, CALM3, PPP6R1, RFX7, EIF3F, DDX1, PRRC2B, HTR5A, EIF4A2, INTS5, TSFM, LSG1, SUGCT, MPLKIP, ACBD6, C18orf21, MRPL1, ADPGK, NUP54, SLC27A2,
TOR1AIP1, BCAS2, NOP16, HIGD2A, RXYLT1, PCYT1A, MRPS5, MAN2C1, OXR1, SDK1, PCBP2, ASNS, RHOT2, LRP6, DNAJB12, ZNF398, SENP1, PFKM, XTBD1, PSMG3, OTUD7B, RPS20, GMFB, HEXA, ATG101,
CEP120, POLG, LYSMD2, AJUBA, WASHC5, NSMCE2, MRPS15, PAXIP1, TCF3, RGS9, ENOSF1, GTF3C3, NDUFB3, KMT5B, HYCC2, VPS13B, C10orf88, MAPK1IP1L, PIGX, FITM2, CEP19, ZNF165, ZFP62, VPS72, SH3GL1,
IBA57, COIL, CIPC, DNAH2, COPS7B, DUS1L, CAPS2, AP2A2, HSPE1-MOB4, HSPE1, HSPD1, EIF3E, RNF115, POLR3C, CPPED1, ZNF609, TBC1D14, PTCD1, MYO5C, CPSF4, ZNF746, UBC, PTDSS1, MTERF3, RWDD1,
CENPBD1P, PRPSAP1, NOL8, CENPP, NR1H3, ACP2, CTNNB1, BMP7, AP1G1, TRUB2, COQ4, ZNF3, RAB5IF, NOL7, SNAP47, JMJD4, INTS4, ESYT2, WDR53, FBXO45, SRGAP1, PRELID3A, INO80C, LRRC59, TRMO,
AAAS, CEBPA, NAPEPLD, MYL12A, HEMK1, RPL37, CSDE1, DPP8, PPIP5K2, GIN1, MNAT1, LMAN2, AP3S2, USP15, RMND5B, TIMM9, KIAA0586, XXYLT1, ATP13A3, GRINA, PSMG2, TMOD3, ADPRS, VTA1, NUCKS1,
NMBR, BPTF, API5, ZFAND6, GOSR2, TMEM170A, MICU2, C8orf76, RP9, BBS1, TTC5, TMPRSS11F, DPH7, CLTB, CBLL1, MEMO1, BCL9, THAP12, GVQW3, GSTA4, POLR1H, LSS, DDX59, AQR, SPATC1L,
CCNC, CYREN, PEMT, ZNF335, YTHDF2, CEP76, HNRNPH1, VIRMA, GORASP2, GABPB1, DTWD2, PHAX, MCOLN1, AAR2, CCAR2, CENPS-CORT, CENPS, SAAL1, POLR3F, DZANK1, KIF21A, VMA12, POLDIP2, NDUFAF1, C17orf75,
ZNF839, VWA8, SLC45A4, USP3, RPL26L1, POLR3E, EXD2, EDC4, ZBTB45, KLHL20, UBE2F, CREM, SRFBP1, KANSL1, THOC7, RUFY1, MAPKAPK5, DYNC1LI2, TNIP2, GDI1, RNF6, NDST2, NDUFAB1, YLPM1, SELENOH,
RBM45, LANCL2, TUBGCP3, TEX261, MAD1L1, ZSCAN25, CDK5RAP1, SETDB1, ZC3HC1, SLC39A3, PAIP1, RAB12, MAPT, SYBU, MITD1, MAPK6, PPM1E, OAZ3, MRPL9, NOC4L, DDX51, WASHC2A, HINT3, GFM1, TECPR1,
BOD1L1, NCAM2, COG2, CIZ1, BRIX1, ZNF280D, MRPL40, HIRA, FANCA, PCBD2, H4C15, H4C14, TVP23B, FGF9, WDR70, SUDS3, RTTN, ZNF770, LTBP2, NEDD4, UQCC6, ZNF696, TARS3, PMPCB, NLE1,
GNAS, ZNF148, RUVBL1, EEFSEC, CIAO3, DIDO1, CABLES2, PAK2, METTL9, EFTUD2, DNAAF19, RBSN, CIMIP5, DDX41, TMEM44, SYPL1, SRRT, RPL5, LRRC58, INTS2, TRPM7, COQ3, RPLP0, TOMM22, ZMYND8,
TBC1D13, R3HCC1, NDUFAF6, MRPS33, MLLT1, VPS28, SELENOT, MRPL16, TAF3, CTNNA1, SCNN1G, TSPAN4, POLR2L, PET117, NAGPA, KAT14, PRMT6, GOLGA3, ZMPSTE24, GATAD1, ANKAR, WASHC2C, STARD10, ARL6IP1, ZNF23,
RNF7, EP400, CCDC97, PSMB7, MAF1, HBP1, FRG1, FAM3C, PRICKLE4, FRS3, DENND2C, ZNF786, DUS4L-BCAP29, DUS4L, COG5, PPP1CA, ZBTB34, KANK2, HOOK2, RNF43, SIRT4, KRIT1, ANKIB1, C1QBP, NUDCD3,
GFER, STK3, LAD1, IMMP2L, TEFM, TSR3, HECTD1, GNPTG, ARMH3, TSN, STAT6, CPLX2, TRAF6, TOX4, RAG1, RAB2B, ITGB1BP1, CPSF3, CHMP6, ISY1-RAB43, ISY1, RCOR1, LOC100287896, LIPT2, ZNF48,
TPK1, PDXDC1, CRYBG1, CFAP418, ORC5, PIP4P2, WDR83OS, WDR83, TOP3B, TMOD2, FNTB, SYNM, SLC25A51, PRMT2IP, VPS13D, KDM1A, MARVELD2, IPO4, ZFP64, MTHFS, CUX1, SACK1A, DNPEP, SMARCD1, INO80B,
DHPS, CMTR2, CACTIN, TRPC4AP, RPL27, ZDHHC17, RAB11A, FOS, RAF1, DPY19L1, CDK5RAP3, C2CD5, ADGRL1, EIF2S1, ATPAF1, ATP6V1D, TRAM2, WDR25, WARS1, PGBD2, AMBRA1, ZNF425, TPTE, IFT38, POLR1F,
CYB561D1, ARHGEF12, IQSEC3, CGRRF1, ANKEF1, PPIL1, MAP2, DGAT1, ALG5, ABTB1, VDAC2, STAT3, TMA16, BEND3, ABCB8, GLI4, SCAF8, PLCG1, TMEM65, RMDN1, CPNE3, ELAPOR2, BAIAP2L1, ZDHHC24, ANGEL1,
ACTN3, UBE2E3, RPS29, MYO5B, CLPB, ZNF768, TMEM68, TGS1, TFPT, SLC25A21, RNF220, PRPF31, GNAI2, RBM8A, YJU2, TATDN3, NSL1, SKIL, DYNLT2, STAG1, ERMARD, DDX46, USP42, GPR160, TRAPPC3,
TIGD5, IFTAP, EEF1D, TMEM260, FBXL13, DGKZ, ARMC10, USP17L5, USP17L30, USP17L29, USP17L28, USP17L27, USP17L26, USP17L25, USP17L24, OSBPL1A, CORO1B, RMND1, DCPH1, SLC25A40, DBF4, RBM25, UBXN6, GOLT1A, CYB561,
CCZ1B, AZIN1, EEF1AKMT4-ECE2, EEF1AKMT4, ANKRD36, ALG3, SLC35E2B, SEC24B, TMEM167B, KAT8, ATOSA, WDR24, PHIP, SMN2, SMN1, SEM1, CSTB, COPS8, RABIF, HLCS, MTIF2, CCNI, TMEM185B, SMG7, SAYSD1,
RRP8, PRSS27, ILK, DIAPH1, ZNF391, TAS1R1, NOL9, MRPL38, LSM11, PRKAG2, PPP2R3A, FAIM, UCHL5, RO60, C1orf115, SAR1B, RIPK2, STK17A, SLC35B1, ESRRG, THOC3, POR, MOB3A, IZUMO4, MYNN,
MTX2, RNF19A, COMMD1, CCT4, TEX22, PPP1CC, TC2N, H4C11, CCDC57, ULK2, U2SURP, PXMP2, PSMC3, POLE, SERPINI1, PDCD10, CIB3, TTC4, RUBCN, MED4, DCXR, TRMT61A, SNRPD3, PELP1, GUCD1,
B3GLCT, DNPH1, ROM1, MCU, EML3, PRMT5, ZFP1, VPS9D1, TNPO2, COL26A1, SUMF1, DLD, COPS7A, ANKRD36C, UBE3C, MRPS18C, HELQ, ELK4, SNRPB2, IMPACT, ASH1L, MARS1, CNOT6, ARHGAP9, PPFIA4,
NEMF, VPS45, KCTD18, HAX1, EEIG2, COX19, PDE12, CSTF1, CEP135, AURKA, LSM5, PDCD2, USP12, RPL21, CALM2, ADRA1A, TRMT2A, RANBP1, MAP7, PLEKHG2, PHKA2, TRAPPC14, DECR1, VPS50, HEPACAM2,
PRMT3, NR1H2, MIS18BP1, CCDC88A, TMBIM4, VPS52, RPS18, ZNF790, TMEM183A, PPP1R13B, MBTPS2, CENPN, MTG1, CDK5RAP2, C15orf40, SNRPD1, PYURF, PIGY, MRM3, HERC3, HARBI1, GLOD4, ATG13, NFE2L2, FEM1B,
ARL6IP4, FBXO34, ENDOV, THEM6, PAK1IP1, NAMPT, C6orf52, ZNF777, TUT1, RBM33, ABCA3, ADCK1, VPS4A, NCOA7, GDI2, FBXW4, FANCD2, GGACT, SQSTM1, MGAT4B, ARHGEF5, SPNS1, PCCB, VEZF1, DMXL2,
LMTK2, DNAJC25-GNG10, DNAJC25, PCID2, GNB5, DENND1A, CUL4A, RCE1, PTPRE, KRAS, IL20, CCNG2, TRIAP1, SENP5, GLTP, GAA, SLC33A2, LRATD2, DTX2, USP35, KCTD21, EXT1, ESCO1, ANKRD39, UTS2B,
CCDC50, NDUFA12, MSH3, DHFR, SLC41A3, PDAP1, FBXO22, BUD31, MAFA, ZFPL1, ZBED8L, CDCA5, NELFCD, MTMR6, IL18R1, RIF1, RAB3IP, TSKU, TMEM129, TACC3, RSRC1, NSUN4, FAM228B, WDR74, TRMU

Factor: XRCC6 (X-ray repair cross complementing 6)
